Organism: Homo sapiens
Source: Human Phenotype Ontology gene annotations

Genes with this phenotype in their diseases (9):
- ASXL1 (ASXL transcriptional regulator 1): Aggressive systemic mastocytosis (ORPHA:98850, frequent)
- CBL (Cbl proto-oncogene): Aggressive systemic mastocytosis (ORPHA:98850, frequent)
- DOCK8 (dedicator of cytokinesis 8): combined immunodeficiency due to DOCK8 deficiency (OMIM:243700, 16/97)
- KIT (KIT proto-oncogene, receptor tyrosine kinase): Cutaneous mastocytoma (ORPHA:79455, very rare)
- RUNX1 (RUNX family transcription factor 1): Aggressive systemic mastocytosis (ORPHA:98850, frequent)
- SPINK5 (serine peptidase inhibitor Kazal type 5): Netherton syndrome (OMIM:256500, 1/1)
- SRSF2 (serine and arginine rich splicing factor 2): Aggressive systemic mastocytosis (ORPHA:98850, frequent)
- STAT6 (signal transducer and activator of transcription 6): hyper-IgE syndrome 6, autosomal dominant, with recurrent infections (OMIM:620532, 9/16)
- TET2 (tet methylcytosine dioxygenase 2): Aggressive systemic mastocytosis (ORPHA:98850, frequent)

Phenotype: Anaphylactic shock
An acute hypersensitivity reaction due to exposure to a previously encountered antigen.
Identifier: HP:0100845
Synonyms: Anaphylactic reaction; Anaphylactoid-type reaction; Anaphylaxis
Parent terms: is a Immunologic hypersensitivity
